Organism: Homo sapiens
Source: Harmonizome dataset DISEASES Text-mining Gene-Disease Association Evidence Scores
Set type: disease
Association: gene-disease associations from automated text-mining of biomedical literature
Measurement: association by text-mining

Genes (80):
POLG, TWNK, SLC25A4, POLG2, NPTX2, RRM2B, DGUOK, TYMP, SUCLA2, MRPL43, MPV17, MT-ATP8, CS, NDUFS8, TMEM126A, NDUFA1, CHML, TFAM, SPG7, TK2, PABPN1, POLI, UCN, SUCLG1, OPA1,
DNA2, ATP5PO, CKAP5, PDCD5, HES4, COX4I1, OPA3, DLD, ACADS, GDAP1, QDPR, CKMT2, ATXN7, PHGDH, DYNLT1, COL4A1, FOLR1, SPAST, PYGB, PYGL, PTGDR, BTD, DNAH8, PYGM, FBP1,
EEF1A1, BCS1L, SOD2, OGDH, PHB1, BCKDHA, PTH, PTN, PC, OTC, INS, ACO2, PLP1, MTTP, SDF4, ATIC, MAG, LAMA2, GAA, HLA-DRB4, CALB1, INSR, AIFM1, GCG, WRN,
PIDD1, FUS, LOX, LRRK2, MGP

Set: chronic progressive external ophthalmoplegia
